Organism: Homo sapiens
Source: DisGeNET, all sources
Class: Disease or Syndrome

Score 0.3 or more (52):
- MX1 (MX dynamin like GTPase 1)
- IFITM3 (interferon induced transmembrane protein 3)
- RIGI (RNA sensor RIG-I)
- CXCL10 (C-X-C motif chemokine ligand 10)
- IRF7 (interferon regulatory factor 7)
- LAMP3 (lysosome associated membrane protein 3)
- CCL2 (C-C motif chemokine ligand 2)
- EIF2AK2 (eukaryotic translation initiation factor 2 alpha kinase 2)
- STAT1 (signal transducer and activator of transcription 1)
- TNFSF10 (TNF superfamily member 10)
- ISG15 (ISG15 ubiquitin like modifier)
- IFIH1 (interferon induced with helicase C domain 1)
- RSAD2 (radical S-adenosyl methionine domain containing 2)
- ATF3 (activating transcription factor 3)
- OAS1 (2'-5'-oligoadenylate synthetase 1)
- OAS2 (2'-5'-oligoadenylate synthetase 2)
- PLSCR1 (phospholipid scramblase 1)
- IFIT5 (interferon induced protein with tetratricopeptide repeats 5)
- SERPING1 (serpin family G member 1)
- IFI6 (interferon alpha inducible protein 6)
- GBP1 (guanylate binding protein 1)
- IFI27 (interferon alpha inducible protein 27)
- IFI35 (interferon induced protein 35)
- IFIT2 (interferon induced protein with tetratricopeptide repeats 2)
- IFIT1 (interferon induced protein with tetratricopeptide repeats 1)
- IFIT3 (interferon induced protein with tetratricopeptide repeats 3)
- LY6E (lymphocyte antigen 6 family member E)
- MX2 (MX dynamin like GTPase 2)
- OAS3 (2'-5'-oligoadenylate synthetase 3)
- CCL8 (C-C motif chemokine ligand 8)
- SIGLEC1 (sialic acid binding Ig like lectin 1)
- TNFAIP6 (TNF alpha induced protein 6)
- XIST (X inactive specific transcript)
- OASL (2'-5'-oligoadenylate synthetase like)
- UBE2L6 (ubiquitin conjugating enzyme E2 L6)
- SLC22A8 (solute carrier family 22 member 8)
- SCO2 (synthesis of cytochrome C oxidase 2)
- TRIM22 (tripartite motif containing 22)
- IFI44 (interferon induced protein 44)
- IFI44L (interferon induced protein 44 like)
- TREX1 (three prime repair exonuclease 1)
- TDRD7 (tudor domain containing 7)
- TOR1B (torsin family 1 member B)
- HERC5 (HECT and RLD domain containing E3 ubiquitin protein ligase 5)
- XAF1 (XIAP associated factor 1)
- SAMD9 (sterile alpha motif domain containing 9)
- ZCCHC2 (zinc finger CCHC-type containing 2)
- HERC6 (HECT and RLD domain containing E3 ubiquitin protein ligase family member 6)
- DDX60 (DExD/H-box helicase 60)
- RTP4 (receptor transporter protein 4)
- PARP12 (poly(ADP-ribose) polymerase family member 12)
- APOL6 (apolipoprotein L6)

Score 0.1 to 0.3 (20):
SFTPD IFNA1 IFNA13 IFNB1 IFNG IL1B IL2 IL6 IL10 IL17A PTPN11 PLAAT4 SARS1 TLR4 TNF IVNS1ABP SARS2 ERVK-6 ROBO3 RAB39B

Score below 0.1, mostly text-mined (785):
HLA-A, TLR7, PBRM1, LINC01672, ERVK-32, CRP, KRT31, TLR2, ZMYND10, CD248, COPD, CD40LG, HMOX1, IRF3, MAPK1, TLR3, TLR9, CPVL, VHLL, MAPK14, CSF2, IGHA1, IL4, LSAMP, ARIH1,
IL22, NLRP3, ACTB, CASP1, DHX9, DOCK3, GRN, HLA-C, IL2RA, ISG20, MYD88, PEBP1, PIK3CA, PKD1, MED1, PPBP, ST14, TMPRSS2, TRIM25, NR1I2, NCR1, RNPC3, MAVS, IL33, CD28,
CD80, CFTR, CCR5, CRK, SARDH, ATN1, EIF4G1, FOLH1, GZMB, HCL2, HSPA4, ICAM1, IFNAR1, IL1A, IL5, CXCL8, MBL2, MRC1, PIK3CB, PIK3CD, PIK3CG, PRNP, RPS19, SRL, TRBV20OR9-2,
AIMP2, PER2, GRAP2, AHSA1, RNF19A, POLDIP2, ACE2, IL27, IFNL1, CCR2, ALB, BST2, C4BPA, CASP3, CD86, CTLA4, DHFR, EGFR, EPHA3, EPHB2, FPR2, GABPA, CBLIF, GPI, HCRT,
CFH, HLA-B, HLA-DRB1, HMGB1, IL7R, IL15, TNFRSF9, KRT32, MPO, MT-CO2, NFE2L2, NHS, GNE, PLG, PPARG, PTGS2, CCL5, ST6GAL1, SOD1, SPINT1, PRDX2, TLR5, TXN, XPO1, RAB11A,
ABCB6, IRF9, CAP1, ANP32B, SDS, B3GAT1, CD274, ERVW-1, IL17D, CFAP97, MYO1G, CARD14, POTEF, ABO, ADAR, ANXA1, APCS, APRT, AREG, BCL2, PRDM1, CD79A, CDC42, CLK1, CPT2,
CTAA1, EIF4A2, F2RL1, FGF2, MLANA, FN1, GAST, GALNS, GAPDH, XCR1, HLA-DQB1, IFNA2, IFNAR2, IGF1, IL7, CXCR2, IL18, ILF3, ITGAE, ITGAM, IPO5, LAMP1, LAMC2, LNPEP, MFAP1,
MMP9, MUC1, MUC5AC, NOS2, PAM, SERPINB6, PPIA, RELA, XCL1, SEA, SMS, STAT3, TGFB1, TRAF3, TRAF6, TTR, UCK2, VTN, NR4A3, ANP32A, MBTPS1, TNFSF9, TNFRSF18, IL18R1, SOCS3,
HACD1, IL32, CD163, NCR2, EBI3, SLC9A6, SORBS1, TNFSF13B, RIPK3, ABHD2, NT5C2, BRD4, SEC14L2, LRIT1, ICOS, FOXP3, CMPK1, MYDGF, VTRNA1-1, LZTR1, GOLPH3, MPPE1, PAGR1, SHCBP1, DOT1L,
MTSS2, IL17F, TIRAP, BATF2, RBM45, ESCO2, STING1, RTL1, MIR146A, MIR155, MIR223, ERVK-20, LOC102723407, LOC102724971, MTCO2P12, LINC02605, ABCA1, ABCA3, ABL1, ACP3, AGA, JAG1, AHR, AKT1, ALDH2,
ALK, ANXA2, ANXA6, ANXA13, APC, BIRC3, XIAP, ARSF, BAG1, BCL6, BCR, BDNF, CXCR5, C3, C5, C5AR1, C6, CALCR, CAMK2B, CASP8, CASP10, CAV1, RUNX1T1, SERPINH1, CCK,
CCND3, CCNT1, CD1A, CD2, CD9, CD14, CD19, CD27, TNFRSF8, CD38, CD44, CD48, CD69, CD81, CDK1, CDK9, CDKN1B, CDR1, CDSN, CEL, CENPF, CES1, AKR1C4, CISH, AP2M1,
CLCN7, CCR7, KLF6, CR2, CREB1, CREM, CSF3, CSF3R, CTNNB1, CYLD, CD55, DAP, DDOST, DDX3X, DDX5, DEFA1, DEFB1, DLAT, DNM1, DYNC1LI2, DPEP1, S1PR1, EIF4A1, EIF4E, EIF4G2,
ENO1, ESR1, F2R, FCN2, FLT3LG, FUT2, FYB1, GAD1, GATA2, GATA3, GGT1, GH1, GLA, GLB1, GLDC, GLRX, CXCR3, GPS1, GPT, CXCL1, CXCL2, GRP, PDIA3, GRSF1, GZMA,
H1-2, HLA-DPB1, HMGCR, NR4A1, HNRNPK, HP, HPD, PRMT1, HES1, HSPA8, HSPD1, TNC, IFNA6, IFNGR1, IGHM, IL3, IL4R, CXCR1, IL13, INSR, IRF4, ITGB2, ITGB7, JAK3, KEL,
KIR2DL1, KLK1, KLRB1, KLRC2, KLRD1, KPNA1, KPNA3, KPNA4, KRT5, KRT10, LAG3, LGALS9, LIF, LPO, BCAM, SH2D1A, EPCAM, SMAD3, MATN1, MAX, MBD1, MBP, MEFV, MAP3K5, MIF,
CXCL9, MIP, MPL, MSR1, MT-CO1, MMUT, PPP1R12A, NAGA, NEU1, NFKBIB, NFKBIL1, CNOT4, NPY, NT5E, OSM, P2RX1, P2RX3, P2RX4, P2RX5, P2RX7, P2RY1, P2RY2, PA2G4, FURIN, PRDX1,
SERPINE1, PAK1, PAX5, PDE7A, PDGFRB, PDPK1, POLA1, PECAM1, PF4, ABCB1, PHB1, PITX1, PKM, PKP2, PLS1, POLD1, POLR2A, POLR2B, POU1F1, PPARA, PRD, PRKAA1, PRKAA2, PRKAB1, PRKCD,
MAPK8, MAP2K6, MAP2K7, PROC, PRSS8, PRTN3, PSMB8, PSMD2, PSMD4, PSMD10, PTAFR, PTBP1, PTEN, PTGS1, PTK2, RAB5A, RAG1, RARA, RARB, DPF2, RNASE1, RPE65, S100A8, S100A11, SAA3P,
SAFB, SAG, SATB1, CCL3, CCL4, CCL11, SDC1, SELL, SRSF1, SRSF2, SRSF3, SFTPB, SGTA, ST3GAL3, SLC5A5, SLC20A1, SNAI1, SON, SPR, ST13, STAT2, SYT1, TAP1, TARS1, HNF1A,
TCF7, TMBIM6, TERT, THBS1, TIMP1, TNNI3, TOP1, TP53, HSP90B2P, TNFRSF4, TYR, UGT1A, KDM6A, UVRAG, VASP, VCP, VEGFA, VIM, BEST1, WAS, ZBTB25, DNALI1, CXCR4, RAB7A, DDX39B,
PABPN1, ST6GALNAC4, GATD3, USP11, EPX, IFITM1, PRPF18, TP63, SOCS1, IL36R, SPHK1, HSPB3, CLDN2, P2RX6, PCSK7, MYOM2, AURKB, MAPKAPK2, TMPRSS11D, NTN1, GSTO1, AIM2, EIF2AK3, GAL3ST1, TECR,
GOSR1, CCL4L2, IKBKE, SOCS5, NUP93, SPOCK2, TRIM14, SETDB1, BCAP31, TRIM28, ALYREF, DHRS2, KLRG1, CALCOCO2, RIDA, ZMPSTE24, BET1, RTN3, B3GNT3, CFDP1, PPIE, CLEC10A, NXF1, ATG7, SLC35A1,
PRPF8, TRIM3, KHDRBS1, CXCR6, CTCF, POLD3, PLK4, CCL27, LILRB1, MALT1, CPSF4, JTB, SUGT1, TMED2, CKAP4, SLC27A5, SLC27A4, IL24, TPPP, ADAMTS7, IRAK3, CHP1, USP18, ECD, P2RX2,
SNRNP200, WDTC1, MPRIP, MCF2L, SIRT1, TRAM1, MORC3, SRRM2, ARHGAP45, PADI4, CLEC5A, BACE1, SGK3, IL17RA, BAMBI, KLK5, BACE2, PTPN22, ATP2C1, IL37, DISC1, IL17C, RBMS3, DLL1, FLVCR1,
TBK1, CD207, GEMIN4, MBL3P, TMED5, TMED7, DYNC1LI1, LINC00328, VPS28, HSPA14, BPIFA1, TLR8, CRLF3, DDX41, ISYNA1, IL23A, DDIT4, UGT1A10, UGT1A8, UGT1A7, UGT1A6, UGT1A5, UGT1A9, UGT1A4, UGT1A1,
UGT1A3, OTUD4, CASZ1, MARCHF1, NUDT11, SMU1, PACC1, ENAH, DEFB103B, LANCL2, CCL28, SPHK2, PNO1, SH3GLB2, CHPT1, CD177, AICDA, GATAD2B, SEMA6A, ARHGAP21, SUGP1, HAMP, C6orf47, NLRC4, PRM3,
IL22RA1, HEATR6, DMRTA1, TNMD, NOD2, CLEC7A, GORASP1, WNK1, WNK4, DHX58, NLRX1, DHDDS, TARS2, NDFIP1, NPL, ZBP1, UNC93B1, TLR10, TRIM56, PARP9, NLRC5, CHD6, GINS4, HOPX, MAK16,
WNT3A, FRMD7, MCU, TRIM41, SCGB3A1, SLC46A1, CTHRC1, IL22RA2, TARS3, B4GALNT2, NMS, IL31RA, EGFLAM, ASZ1, TRIM69, NRSN1, MUC15, TICAM1, DEFT1P, BCL6B, PTF1A, IFNL3, CLEC9A, BTBD8, TREML4,
RAB7B, CYCSP51, HLA-P, TICAM2, CCL4L1, PRSS57, LINC01194, MIR144, MIR15A, MIR184, MIR192, MIR198, MIR200C, MIR205, MIR206, MIR21, MIR29A, MIR29B1, MIR29B2, MIR29C, MIR30C1, MIR30C2, MIR31, MIR34A, MIR34C,
DEFB103A, MIR328, ERVK-7, MIR451A, MIR485, MIR146B, MIR505, ERVK-8, MIR483, GGTLC5P, H3P38, MIR449B, MUC5B, GGTLC3, GGT2P, GGTLC4P, MIR744, EGOT, MFT2, MIR1260A, TMED7-TICAM2, PSMB8-AS1, P2RX5-TAX1BP3, ERVK-10, ERVK-9,
ERVK-21, ERVK-18, ERVK-25, ERVK-24, MYMX, GATD3B, ERVK-19, CST12P, H3P24, H3P19

Disease: Influenza
UMLS: C0021400
